Organism: Drosophila melanogaster
Source: Alliance of Genome Resources disease annotations
Evidence codes: IEA electronic annotation

Associated genes (1):
- Rbcn-3B (Rabconnectin-3B): implicated via orthology, IEA based on WDR72 (Hsa)

Disease: amelogenesis imperfecta hypomaturation type 2A3
An amelogenesis imperfecta caused by homozygous mutation in the WDR72 gene.
Identifier: DOID:0110061
Synonyms: AI2A3; amelogenesis imperfecta hypomaturation type IIA3; amelogenesis imperfecta type IIA3; WDR72-RELATED DISORDER
Parent terms: is a autosomal recessive disease; is a Amelogenesis Imperfecta Hypomaturation Type
